GO term: negative regulation of cell cycle
Species: Gallus gallus
Database: Gene Ontology annotations
Description: Any process that stops, prevents or reduces the rate or extent of progression through the cell cycle.
Identifier: GO:0045786
Synonyms: down regulation of progression through cell cycle; down-regulation of progression through cell cycle; downregulation of progression through cell cycle; negative regulation of cell cycle progression; negative regulation of progression through cell cycle
Parent terms: is a negative regulation of cellular process; is a regulation of cell cycle
Regulates: negatively regulates cell cycle
Child terms with annotated genes: negative regulation of cell cycle process (164); negative regulation of mitotic cell cycle (128); negative regulation of meiotic cell cycle (11)
Aspect: biological process
Evidence codes: IBA biological aspect of ancestor; IEA electronic annotation; ISS sequence or structural similarity

Genes annotated directly (2):
- GMNN (geminin DNA replication inhibitor): involved in, IBA; IEA
- GATA3 (GATA binding protein 3): involved in, ISS; IEA

Genes annotated directly: involved in, IEA (17):
A0A8V0XG24, BMP2, BMP4, BMP7, CDK6, CDT1, CEBPA, DSP, FAM46B, NR4A1, PTPRK, RPS6KA2, RUNX3, SIRT1, THAP5, TP53BP2, TSC22D2

Further genes annotated to more specific terms (175):
ATRIP SCRIB PINX1 MSH6 CCDC84 RAD17 CDK5RAP3 FAM107A BRCC3 A0A8V0YHD2 USP28 FZD3 RINT1 USP44 CDKN1B RBM46 KLHL22 MAD2L1BP DONSON SMARCA5 NAA10 TICRR PRKDC GAS1 MRE11
WEE1 RFWD3 PDIK1L GPR132 SLC9A3R1 DAB2IP TRIP13 MIIP BUB1B MOS MAD1L1 RAD9A MRNIP TIMELESS WAC FBXO31 RAD9B CEP63 E2F7 INHBA AVEN DTL BRINP2 LOC426385 ATVR1
ABRAXAS1 CTNNB1 RBM14 CDC73 TAOK3 HUS1 KAT2A YTHDC2 SPDL1 GSG2 RBL1 PABIR1 PARP9 CLSPN TIPIN DNA2 VPS4A CHMP2A TMEM67 CDK5RAP2 FOXO4 TTK TRIM35 CHEK1 BRD7
NME6 E2F8 ZFP36L2 PRPF19 GPER1 APC PTPN3 DOT1L UFL1 FANCD2 ZNF207 SAXO6 TNKS BRINP3 TPR CCNF CHMP4C CRLF3 FHL1 ATF2 EIF2AK4 SUSD2 NBN TOM1L2 TAOK1
ZWILCH PLK1 EME2 MEIOC FBXO43 TEX14 FZR1 TIPRL DCUN1D3 ZNF830 STK38 ANGEL2 MAD2L1 CDK1 GLTSCR2 GPNMB TP53BP1 H2AX HINFP TOPBP1 NEK11 CHFR RAD1 TOM1L1 ZW10
DTX3L UIMC1 INTS3 PTEN TRIM37 NEK2 RGCC HECA CDKN1C ATRX E2F1 CCND1 CDKN2B STK35 PMS2 INTS7 RB1 ATM BRCA1 ERCC6 SKA3 NABP2 MYO16 BUB1 ATR
RAD21 EME1 MBTPS1 KAT2B ZFYVE19 FBXO5 NABP1 BRINP1 DACT1 RPS27L CDK2AP2 BAZ1B RPA2 DLG1 CLOCK TSNAX HORMAD1 BRE HORMAD2 KNTC1 SDE2 BLM A0A8V0YYM3 RBL2 PLK3
